# cellular response to dsDNA

Organism: Macaca mulatta
Source: Gene Ontology annotations
Aspect: biological process
Evidence codes: IEA electronic annotation

Any process that results in a change in state or activity of a cell (in terms of movement, secretion, enzyme production, gene expression, etc.) as a result of a double-stranded DNA stimulus.

Genes annotated directly (2):
- EPG5 (ectopic P-granules 5 autophagy tethering factor): involved in, IEA
- RIOK3 (RIO kinase 3): involved in, IEA

Identifier: GO:1990786
Parent terms: is a cellular response to nitrogen compound; is a response to dsDNA
